# regulation of DNA strand elongation

Organism: Sus scrofa
Source: Gene Ontology annotations
Aspect: biological process
Evidence codes: IEA electronic annotation

Any process that modulates the rate, frequency or extent of DNA strand elongation. DNA strand elongation is the DNA metabolic process in which an existing DNA strand is extended by activities including the addition of nucleotides to the 3' end of the strand.

Genes annotated directly: involved in, IEA (10):
- TFPT (TCF3 fusion partner)
- INO80 (INO80 complex ATPase subunit)
- NFRKB (nuclear factor related to kappaB binding protein)
- UCHL5 (ubiquitin C-terminal hydrolase L5)
- INO80C (INO80 complex subunit C)
- INO80D (INO80 complex subunit D)
- INO80B (INO80 complex subunit B)
- ACTL6A (actin like 6A)
- INO80E (INO80 complex subunit E)
- ACTR5 (actin related protein 5)

Further genes annotated to more specific terms (1):
POT1

Identifier: GO:0060382
Parent terms: is a regulation of DNA metabolic process
Regulates: regulates DNA strand elongation
Child terms with annotated genes: positive regulation of DNA strand elongation (1)
